Organism: Homo sapiens
Source: Enrichr library IDG Drug Targets 2022
Set type: protein targets of a drug or compound
Resource: https://drugcentral.org/

Genes (12):
- ACHE (acetylcholinesterase (Yt blood group))
- ADRA1D (adrenoceptor alpha 1D)
- ADRA2A (adrenoceptor alpha 2A)
- CHRM1 (cholinergic receptor muscarinic 1)
- CHRM2 (cholinergic receptor muscarinic 2)
- CHRM3 (cholinergic receptor muscarinic 3)
- CHRM4 (cholinergic receptor muscarinic 4)
- CHRM5 (cholinergic receptor muscarinic 5)
- HRH1 (histamine receptor H1)
- HTR2A (5-hydroxytryptamine receptor 2A)
- HTR2C (5-hydroxytryptamine receptor 2C)
- SLC22A1 (solute carrier family 22 member 1)

Gene set: Atropine
